Organism: Homo sapiens
Source: Enrichr library Rummagene transcription factors
Set type: gene sets mined from supplementary tables of open-access papers
Resource: https://rummagene.com/

Genes (78):
- BATF (basic leucine zipper ATF-like transcription factor)
- BCL3 (BCL3 transcription coactivator)
- CCL15 (C-C motif chemokine ligand 15)
- CCL18 (C-C motif chemokine ligand 18)
- CCL2 (C-C motif chemokine ligand 2)
- CCL23 (C-C motif chemokine ligand 23)
- CCL3 (C-C motif chemokine ligand 3)
- CCL3L1 (C-C motif chemokine ligand 3 like 1)
- CCL3L3 (C-C motif chemokine ligand 3 like 3)
- CCL4 (C-C motif chemokine ligand 4)
- CCL4L1 (C-C motif chemokine ligand 4 like 1)
- CCL4L2 (C-C motif chemokine ligand 4 like 2)
- CCL5 (C-C motif chemokine ligand 5)
- CCL7 (C-C motif chemokine ligand 7)
- CCR6 (C-C motif chemokine receptor 6)
- CCRL2 (C-C motif chemokine receptor like 2)
- CD209 (CD209 molecule)
- CD22 (CD22 molecule)
- CD6 (CD6 molecule)
- CD82 (CD82 molecule)
- CD9 (CD9 molecule)
- CFP (complement factor properdin)
- CLEC4E (C-type lectin domain family 4 member E)
- CSF1 (colony stimulating factor 1)
- CXCL10 (C-X-C motif chemokine ligand 10)
- ENTPD1 (ectonucleoside triphosphate diphosphohydrolase 1)
- FCER1A (Fc epsilon receptor Ia)
- FCGR2A (Fc gamma receptor IIa)
- FCGR2B (Fc gamma receptor IIb)
- FCGR2C (Fc gamma receptor IIc (gene/pseudogene))
- GBP1 (guanylate binding protein 1)
- GBP2 (guanylate binding protein 2)
- GBP3 (guanylate binding protein 3)
- GBP5 (guanylate binding protein 5)
- HFE (homeostatic iron regulator)
- ICAM1 (intercellular adhesion molecule 1)
- IKBKE (inhibitor of nuclear factor kappa B kinase subunit epsilon)
- IL18R1 (interleukin 18 receptor 1)
- IL1A (interleukin 1 alpha)
- IL1B (interleukin 1 beta)
- IL1RN (interleukin 1 receptor antagonist)
- IRAK1 (interleukin 1 receptor associated kinase 1)
- IRAK2 (interleukin 1 receptor associated kinase 2)
- IRF1 (interferon regulatory factor 1)
- JAK3 (Janus kinase 3)
- LCP2 (lymphocyte cytosolic protein 2)
- LILRA1 (leukocyte immunoglobulin like receptor A1)
- LILRA2 (leukocyte immunoglobulin like receptor A2)
- LILRA3 (leukocyte immunoglobulin like receptor A3)
- LILRA4 (leukocyte immunoglobulin like receptor A4)
- LILRA5 (leukocyte immunoglobulin like receptor A5)
- LILRA6 (leukocyte immunoglobulin like receptor A6)
- LILRB1 (leukocyte immunoglobulin like receptor B1)
- LILRB2 (leukocyte immunoglobulin like receptor B2)
- LILRB5 (leukocyte immunoglobulin like receptor B5)
- MAP4K1 (mitogen-activated protein kinase kinase kinase kinase 1)
- MRC1 (mannose receptor C-type 1)
- NFATC2 (nuclear factor of activated T cells 2)
- NFKB2 (nuclear factor kappa B subunit 2)
- NFKBIA (NFKB inhibitor alpha)
- NLRP3 (NLR family pyrin domain containing 3)
- PTPN22 (protein tyrosine phosphatase non-receptor type 22)
- RELB (RELB proto-oncogene, NF-kB subunit)
- S100A8 (S100 calcium binding protein A8)
- S100A9 (S100 calcium binding protein A9)
- SELL (selectin L)
- SLC2A1 (solute carrier family 2 member 1)
- SMAD3 (SMAD family member 3)
- SRC (SRC proto-oncogene, non-receptor tyrosine kinase)
- TNFAIP3 (TNF alpha induced protein 3)
- TNFAIP6 (TNF alpha induced protein 6)
- TNFRSF4 (TNF receptor superfamily member 4)
- TNFRSF8 (TNF receptor superfamily member 8)
- TNFSF15 (TNF superfamily member 15)
- TNFSF8 (TNF superfamily member 8)
- TRAF1 (TNF receptor associated factor 1)
- TRAF3 (TNF receptor associated factor 3)
- TRAF4 (TNF receptor associated factor 4)

Gene set: PMC6491485-41467 2019 9913 MOESM4 ESM.xlsx-DEGs Figure 2C D-Comparison SS-BAL CD14 CD16 MP Vs LPS-BAL CD14 CD16 MP IRF6
Study: PMC6491485
